# CUAUUCU

Organism: Homo sapiens
Source: miEAA, miRBase Seed family mature

microRNAs (2):
- hsa-miR-26a-2-3p
- hsa-miR-26a-1-3p
